# auxotrophy (phenylalanine | tyrosine)

Organism: Saccharomyces cerevisiae S288C
Source: Saccharomyces Genome Database phenotype annotations

Genes whose perturbation gives this phenotype (1):
- ARO7 (chorismate mutase ARO7): null, classical genetics PMID:33010586

Parent terms: is a auxotrophy
